GO term: negative regulation of exit from mitosis
Species: Mus musculus
Database: Gene Ontology annotations
Description: Any process involved in the inhibition of progression from anaphase/telophase (high mitotic CDK activity) to G1 (low mitotic CDK activity).
Identifier: GO:0001100
Synonyms: down regulation of exit from mitosis; down-regulation of exit from mitosis; downregulation of exit from mitosis
Parent terms: is a regulation of exit from mitosis; is a negative regulation of mitotic cell cycle phase transition
Regulates: negatively regulates exit from mitosis
Aspect: biological process
Evidence codes: IEA electronic annotation; ISO sequence orthology

Genes annotated directly (1):
- Rgcc (regulator of cell cycle): involved in, IEA; ISO
